nphp3
Homo sapiens, Harmonizome dataset GeneRIF Biological Term Annotations

nephronophthisis 3 (adolescent). This gene encodes a protein containing a coiled-coil (CC) domain, a tubulin-tyrosine ligase (TTL) domain, and a tetratrico peptide repeat (TPR) domain. The encoded protein interacts with nephrocystin, it is required for normal ciliary development, and it functions in renal tubular development. Mutations in this gene are associated with nephronophthisis type 3, and also with renal-hepatic-pancreatic dysplasia, and Meckel syndrome type 7. Naturally occurring read-through transcripts exist between this gene and the downstream ACAD11 (acyl-CoA dehydrogenase family, member 11) gene. [provided by RefSeq, Feb 2011] (NCBI Entrez Gene Database, 27031)

Set type: biological term
Association: gene-biological term associations from literature-supported statements describing functions of genes
Measurement: association by literature curation

Genes (6):
ANKS6, INVS, NEK8, NPHP1, NPHP3, NPHP4
